Relations of Homo sapiens RSPH6A in MSigDB transcription factor motif sets, through Pathway Commons

RSPH6A has its expression controlled by SP1.